gga-miR-12214-3p
Gallus gallus, miRDB v6.0

Method: targets predicted by MirTarget, scored from 50 to 100; a score above 80 is most likely real

Predicted targets, score 80 to 90 (196):
ABRAXAS2, ADAMTS6, ADGRF4, AEBP2, ANKFY1, ARHGAP5, ARL13B, ASTE1, ATRN, BCL11A, BCLAF3, BICD2, BMPR2, C12orf73, C1QTNF3, CA2, CALB1, CALCA, CAMK2D, CAMLG, CDC26, CENPT, CEP135, CFAP36, CFL2,
CHN2, CIAPIN1, CLOCK, CMAS, CMTR2, CNOT2, COG6, COL4A1, CPSF6, CREB1, CTCF, DCBLD2, DCUN1D1, DCUN1D4, DGKE, DNAJB9, DOK6, EDC3, EEF2K, EIF3A, EIF4E, EP400, EPB41L4B, EPG5, EPM2A,
EPSTI1, ERBB4, EVI5, EXOC3L4, FAF1, FAM126B, FAM91A1, FBXO5, FDX1, FNBP1, FOXJ2, GABRA4, GAREM1, GJC2, GLI3, GNAZ, GOLT1B, GPR135, GPR180, GPRIN3, GPT2, HERPUD2, HHIP, HNRNPU, HSPB3,
IFFO1, IFNGR2, IL1RAP, IL33R, IRAG2, ISCA1, ITGA1, ITGB8, KCNA6, KCNB2, KCNS2, KCTD2, KLHL15, KYAT3, LBR, LCMT2, LCORL, LDLRAD4, LGMN, LIPA, LOC422051, LOC427010, LRCH1, LRP5, LSM7,
M6PR, MAN2A1, MAP3K1, MAP3K5, MAP7, MCC, N4BP2, NAALADL2, NEK7, NFILZ, NSUN3, NUAK1, NUP50, OPRL1, OSBPL10, PCDH18, PDE7A, PDXDC1, PEX13, PIP4K2B, PITPNM3, PLA2G4EL2, PPM1A, PPP1R12A, PPP2R5E,
PPP3CA, PRKAR1B, PRMT1, PRTG, RAI14, RDH10, RERG, RHOU, RNF180, RORA, RPS6KA5, RPS6KC1, RSBN1L, RUFY2, RUNX1T1, SALL3, SBNO1, SEC23IP, SEMA6D, SGIP1, SHROOM2, SLC35F5, SLC37A1, SMCHD1, SMS,
SPRYD7, SPTLC2, SRSF7, ST13, STK4, STUB1, SUCLA2, SWAP70, SYNCRIP, SYT14, TBCK, THAP12, TM9SF2L, TMEM128, TMEM161B, TNFAIP3, TNRC6C, TOX, TOX3, TPPP, TRAPPC12, TRIL, TRIM24, TRIM36, TRPM1,
TRPM5, TRPV6, TSNARE1, TSPAN12, TTC7B, UPF1, USP12, USP24, VASH1, VWC2, WDR70, WNK1, ZBTB18, ZBTB25, ZBTB44, ZCCHC6, ZDHHC17, ZFR2, ZMYND8, ZNF106, ZNF451

Predicted targets, score 90 to 100 (128):
- ADGRL2 (adhesion G protein-coupled receptor L2)
- ANKRD44 (ankyrin repeat domain 44)
- ANO5 (anoctamin 5)
- ARNT2 (aryl hydrocarbon receptor nuclear translocator 2)
- ATPSCKMT (ATP synthase c subunit lysine N-methyltransferase)
- AUH (AU RNA binding methylglutaconyl-CoA hydratase)
- AUTS2 (activator of transcription and developmental regulator AUTS2)
- BNIP3L (BCL2 interacting protein 3 like)
- C6orf62 (C6orf62 homolog)
- CA10 (carbonic anhydrase 10)
- CAB39 (calcium binding protein 39)
- CBP8B2A (corneous beta protein family 8 subfamily B member 2A)
- CCNL2 (cyclin L2)
- CNR1 (cannabinoid receptor 1)
- COX16 (COX16, cytochrome c oxidase assembly homolog)
- CRYBA1 (crystallin beta A1)
- CTTNBP2NL (CTTNBP2 N-terminal like)
- CUL3 (cullin 3)
- DENND4A (DENN domain containing 4A)
- DENND5A (DENN domain containing 5A)
- DHX15 (DEAH-box helicase 15)
- DNAJC6 (DnaJ heat shock protein family (Hsp40) member C6)
- DTWD2 (DTW domain containing 2)
- ELF1 (E74 like ETS transcription factor 1)
- ELOVL5 (ELOVL fatty acid elongase 5)
- ELOVL6 (ELOVL fatty acid elongase 6)
- EPHB2 (EPH receptor B2)
- ERBIN (erbb2 interacting protein)
- ERO1B (endoplasmic reticulum oxidoreductase 1 beta)
- ESM1 (endothelial cell specific molecule 1)
- ETNK1 (ethanolamine kinase 1)
- ETV1 (ETS variant 1)
- FAM151BL (family with sequence similarity 151 member B)
- FAM171B (family with sequence similarity 171 member B)
- FAM234B (family with sequence similarity 234 member B)
- FGD4 (FYVE, RhoGEF and PH domain containing 4)
- FLT4 (fms related tyrosine kinase 4)
- FOXA1 (forkhead box A1)
- FRMD5 (FERM domain containing 5)
- FUT9 (fucosyltransferase 9)
- GGNBP2 (gametogenetin binding protein 2)
- GPR155 (G protein-coupled receptor 155)
- GPRC5B (G protein-coupled receptor class C group 5 member B)
- IDS (iduronate 2-sulfatase)
- INPP4B (inositol polyphosphate-4-phosphatase type II B)
- IQCC (IQ motif containing C)
- IRF1 (interferon regulatory factor 1)
- JMJD1C (jumonji domain containing 1C)
- KRT40 (keratin 40)
- KSR1 (kinase suppressor of ras 1)
- LAMP1 (lysosomal associated membrane protein 1)
- LGR4 (leucine rich repeat containing G protein-coupled receptor 4)
- LGR5 (leucine rich repeat containing G protein-coupled receptor 5)
- LNP1 (leukemia NUP98 fusion partner 1)
- LONRF3 (LON peptidase N-terminal domain and ring finger 3)
- LPIN2 (lipin 2)
- LRRC40 (leucine rich repeat containing 40)
- MAGI3 (membrane associated guanylate kinase, WW and PDZ domain containing 3)
- MAP4K4 (mitogen-activated protein kinase kinase kinase kinase 4)
- MCFD2 (multiple coagulation factor deficiency 2)
- MED18 (mediator complex subunit 18)
- MICU3 (mitochondrial calcium uptake family member 3)
- MON2 (MON2 homolog, regulator of endosome-to-Golgi trafficking)
- MSL2 (MSL complex subunit 2)
- MTF2 (metal response element binding transcription factor 2)
- NAA16 (N(alpha)-acetyltransferase 16, NatA auxiliary subunit)
- NACC2 (NACC family member 2)
- NEK6 (NIMA related kinase 6)
- NR6A1 (nuclear receptor subfamily 6 group A member 1)
- NTRK2 (neurotrophic receptor tyrosine kinase 2)
- NUP107 (nucleoporin 107)
- PACRGL (parkin coregulated like)
- PAK2 (p21 (RAC1) activated kinase 2)
- PAK3 (p21 (RAC1) activated kinase 3)
- PAK6 (p21 (RAC1) activated kinase 6)
- PANX1 (pannexin 1)
- PCDH17 (protocadherin 17)
- PCMTD2 (protein-L-isoaspartate (D-aspartate) O-methyltransferase domain containing 2)
- PDE4B (phosphodiesterase 4B)
- PDHX (pyruvate dehydrogenase complex component X)
- PI4K2B (phosphatidylinositol 4-kinase type 2 beta)
- PIK3R3 (phosphoinositide-3-kinase regulatory subunit 3)
- PJA2 (praja ring finger ubiquitin ligase 2)
- PLCXD3 (phosphatidylinositol specific phospholipase C X domain containing 3)
- PLEKHO2 (pleckstrin homology domain containing O2)
- PNRC1 (proline rich nuclear receptor coactivator 1)
- POU2F1 (POU class 2 homeobox 1)
- PTBP3 (polypyrimidine tract binding protein 3)
- PTGS2 (prostaglandin-endoperoxide synthase 2)
- PTPN2 (protein tyrosine phosphatase non-receptor type 2)
- RASSF8 (Ras association domain family member 8)
- RBM47 (RNA binding motif protein 47)
- RMDN3 (regulator of microtubule dynamics 3)
- RTF1 (RTF1 homolog, Paf1/RNA polymerase II complex component)
- S1PR3 (sphingosine-1-phosphate receptor 3)
- SATB1 (SATB homeobox 1)
- SEC14L1 (SEC14 like lipid binding 1)
- SEH1L (SEH1 like nucleoporin)
- SENP6 (SUMO1/sentrin specific peptidase 6)
- SESN3 (sestrin 3)
- SLC16A6 (solute carrier family 16 member 6)
- SLC1A3 (solute carrier family 1 member 3)
- SLC35G1 (solute carrier family 35 member G1)
- SPAST (spastin)
- SSH2 (slingshot protein phosphatase 2)
- ST3GAL6 (ST3 beta-galactoside alpha-2,3-sialyltransferase 6)
- STRADB (STE20-related kinase adaptor beta)
- SYS1 (SYS1, golgi trafficking protein)
- TAB3 (TGF-beta activated kinase 1/MAP3K7 binding protein 3)
- TADA1 (transcriptional adaptor 1)
- TBCCD1 (TBCC domain containing 1)
- TCF7L2 (transcription factor 7-like 2 (T-cell specific, HMG-box))
- TECPR1 (tectonin beta-propeller repeat containing 1)
- TENM1 (teneurin transmembrane protein 1)
- TENT5A (terminal nucleotidyltransferase 5A)
- TMED5 (transmembrane p24 trafficking protein 5)
- TMEM33 (transmembrane protein 33)
- TMEM70 (transmembrane protein 70)
- TMPO (thymopoietin)
- TOP1 (DNA topoisomerase I)
- UBE2R2L (ubiquitin conjugating enzyme E2 R2)
- WASF3 (WASP family member 3)
- WDR37 (WD repeat domain 37)
- WDR41 (WD repeat domain 41)
- ZCCHC24 (zinc finger CCHC-type containing 24)
- ZNF292 (zinc finger protein 292)
- ZNF423 (zinc finger protein 423)
- ZNF652 (zinc finger protein 652)

Transcript models since retired from RefSeq, score 80 or more (215):
XM_015275638 XM_015294793 XM_015283692 XM_015288220 XM_015283627 XM_015289598 XM_001232010 XM_015275834 XM_004938143 XM_004935124 XM_015291945 XM_015288100 XM_004936109 XM_004940884 XM_015284940 XM_015284941 XM_015280830 XM_004940880 XM_015283854 XM_015278981 XM_015282771 XM_015291728 XM_015292400 XM_004936503 XM_015291052
XM_015277824 XM_015289465 XM_419426 XM_004937987 XM_015290656 XM_420039 XM_015282776 XM_015277805 XM_004945102 XM_414420 XM_413947 XM_015290649 XM_015278191 XM_015282378 XM_015275644 XM_015280212 XM_004940502 XM_015281556 XM_015292409 XM_015280833 XM_015276278 XM_004940506 XM_015275345 XM_015298931 XM_015277606
XM_015282247 XM_015280344 XM_015287106 XM_015288556 XM_015274682 XM_015276826 XM_015287339 XM_015278983 XM_015289468 XM_015286340 XM_015296701 XM_004936919 XM_015291942 XM_015284755 XM_015286681 XM_015280829 XM_015302242 XM_015283465 XM_015292876 XM_015280252 XM_015279387 XM_015278277 XM_015277885 XM_015296702 XM_015291110
XM_415687 XM_015283890 XM_015291102 XM_015283979 XM_015279986 XM_015278887 XM_015279732 XM_015280620 XM_015296049 XM_004940510 XM_001233571 XM_015294014 XM_015292919 XM_015288399 XM_015288554 XM_015292067 XM_015284938 XM_015285352 XM_015294488 XM_015294795 XM_015281557 XM_015283860 XM_015294295 XM_004940505 XM_015292041
XM_418290 XM_015290657 XM_015278278 XM_015281561 XM_015291112 XM_015277896 XM_015282291 XM_015291103 XM_015279386 XM_015295688 XM_015295686 XM_004935338 XM_015284690 XM_015286182 XM_001234280 XM_015295906 XM_015277937 XM_015284942 XM_015275642 XM_015274672 XM_015282674 XM_015291937 XM_015277889 XM_015277945 XM_015277054
XM_015278888 XM_015283108 XM_015283859 XM_015280921 XM_015277610 XM_015288086 XM_015299021 XM_015299519 XM_015287892 XM_015279206 XM_015286183 XM_015278889 XM_015278650 XM_015287107 XM_015275439 XM_015277608 XM_015284635 XM_015290033 XM_015283857 XM_015292197 XM_015276750 XM_015277319 XM_015280834 XM_015288084 XM_015291104
XM_004938654 XM_015291944 XM_015293465 XM_015299022 XM_015284939 XM_015294268 XM_015299020 XM_416018 XM_003641244 XM_015288548 XM_004940878 XM_015283855 XM_015289593 XM_004936633 XM_015290375 XM_015292248 NM_001031236 XM_015289467 XM_015276761 XM_015288087 XM_015295887 XM_015294493 XM_015291105 XM_015284937 XM_015291941
XM_004935339 XM_015278982 XM_015277908 XM_015283478 XM_015295865 XM_004936634 XM_015285719 XM_015294798 XM_015299023 XM_015282608 XM_015291111 XM_015295971 XM_015280831 XM_015294492 XM_004940879 XM_015292414 XM_015282770 XM_015291940 XM_015283349 XM_004936108 XM_004940501 XM_015291943 XM_015280251 XM_004940500 XM_015290647
XM_004936599 XM_015291781 XM_015284104 XM_015291947 XM_015278985 XM_015296103 XM_015286339 XM_015291107 XM_015284857 XM_004938767 XM_015277800 XM_015275131 XM_015287551 XM_015288555 XM_015278214
